Gene set: POLR2A spleen mm9
Species: Mus musculus
Database: Enrichr library ENCODE TF ChIP-seq 2015
Set type: target genes near binding peaks of a transcription factor in ChIP experiments
Resource: http://genome.ucsc.edu/ENCODE/downloads.html

Genes (2000):
0610040B10Rik, 1110038B12Rik, 1700001G11Rik, 1700001G17Rik, 1700066M21Rik, 1810014B01Rik, 1810021B22Rik, 1810062G17Rik, 2210016L21Rik, 2310009B15Rik, 2310011J03Rik, 2310015A10Rik, 2310022A10Rik, 2310033P09Rik, 2610005L07Rik, 2810021J22Rik, 2810408M09RIK, 2900097C17RIK, 3110045C21Rik, 3830408C21Rik, 4632427E13Rik, 4732416N19Rik, 4930404I05Rik, 4930471M09Rik, 4930473A02Rik,
4930502E09Rik, 4930503L19Rik, 4931414P19Rik, 5031439G07Rik, 5730405O15Rik, 5730455P16Rik, 6030458C11Rik, 6530402F18Rik, 6820431F20Rik, 9330133O14Rik, 9430015G10Rik, 9530068E07Rik, 9930012K11Rik, A430005L14Rik, A930015D03Rik, AA388235, AA474331, Aacs, Aak1, Aamdc, Aar2, Aarsd1, Aatf, AB124611, Abcb7,
Abcc1, Abcc4, Abcd3, Abcf1, Abcg1, Abcg3, Abhd10, Abhd12, Abhd16a, Abhd17a, Abhd2, Abl2, Abraxas2, Abt1, Abtb2, Acadl, Acads, Acat1, Acbd6, Acd, Acer2, Acot2, Acot9, Acsf2, Actn1,
Actr1b, Actr6, Adamts1, Adck2, Adh5, Adipor1, Adnp, Adnp2, ADSS, Aff3, Afg2b, Afg3l1, Afg3l2, Agfg1, Agps, Ahcyl1, Ahnak, Ahr, Ahsa1, AI314180, AI413582, AI506816, AI837181, Aifm1, Aimp2,
Ak3, Akap8l, Akip1, Akirin2, Akr1a1, Akr1b1, Alad, Aldh6a1, Alg3, Alg8, Alg9, Alkbh1, Alkbh2, Als2, Ambra1, Amfr, Ammecr1, Anapc1, Anapc4, Ankfy1, Ankrd39, Ankrd40, Ankrd46, Ankrd50, Ankrd54,
Anks1, Antkmt, Antxr2, Anxa11, Ap1s3, Ap2m1, Ap4e1, Ap5s1, Apeh, Api5, Aqr, Arap1, Arel1, Arf3, Arfgef2, Arfip1, Por, Arhgap15, Arhgap25, Arhgap31, Ark2n, Arl14ep, Arl4c, Arl6ip4, Arl8a,
Arln, Armc1, Armcx5, Arpc1a, Arpc3, Dok1, Asah1, Ascc2, Asrgl1, Ass1, Atad2, Atad3a, Atf2, Atf6, Atf7, Atg101, Atg12, Atg2b, Atg4b, Atmin, Atp11c, Atp23, Atp5mc2, Atp5mc3, Atp5me,
Atp5mj, Atp6v0b, Atp6v0d1, Atp6v0e, Atp6v1a, Atp6v1e1, Atp6v1h, Atxn10, AU041133, AW011738, AW209491, AW554918, Axin1, B230319C09Rik, B3galt4, B3gnt8, Bambi, Bambi-ps1, Batf, Baz1a, Bbc3, Bbs10, BC020402, BC048403, BC051226,
Bcdin3d, Bckdk, Bcl3, Bcs1l, Bdp1, Bhlhe40, Bloc1s2, Bloc1s4, Bltp2, Bms1, Bnip3l, Bod1l, Bola3, Borcs7, Bpnt1, Bpnt2, Brat1, Brk1, Brme1, Brms1, Brms1l, Brpf1, Brpf3, Bscl2, Bsdc1, Bst2,
Btbd7, Btf3l4, Bub3, Bud13, Bud31, C030006K11Rik, C030016D13Rik, C1d, C78339, C920009B18Rik, Cabyr, Cadm1, Calhm2, Caml, Camsap2, Card6, Carhsp1, Casp2, Cbfa2t3, Cbx8, Ccdc117, Ccdc122, Ccdc174, Ccdc43, Ccdc66,
Ccdc71, Ccdc86, Ccdc97, Ccl25, Ccn1, Ccnj, Ccser2, Cct2, Cct6a, Ccz1, Cd1d1, Cd2, Cd247, Cd27, Cd3d, Cd3e, Cd3g, Cd40, Cd48, Cd5, Cd72, Cd86, Cd93, Cdadc1, Cdc23,
Cdc37, Cdc40, Cdc42ep4, Cdca4, Cdca7, Cdip1, Cdk2ap2, Cdk5rap3, Cdk7, Cdk9, Cdkal1, Cdkl4, Cdkl5, Cds2, Cdt1, Cebpa, Cebpd, Cebpz, Cep15, Cep20, Cep250, Cep70, Cep85, Cep85l, Cep97,
Cfdp1, Chd4, Chd6, Chfr, Chmp1a, Chmp4b, Chordc1, Chpf2, Chpt1, Chsy1, Chtf8, Chuk, Churc1, Ciao3, Cib1, Clasrp, Clec2i, Clint1, Clip1, Clip2, Clns1a, Clpx, Cluh, Clybl, Cmas,
Cmc2, Cmtm6, Cnep1r1, Cnksr3, Cnn3, Cnot11, Cnot3, Cnot4, Cnot6, Cnot6l, Cnpy2, Cnst, Coa7, Coasy, Cog3, Cog7, Commd10, Commd2, Commd6, Copb1, Copb2, Cope, Copg1, Copg2, Cops3,
Cops5, Cops6, Coro1b, Coro1c, Coro7, Cox11, Cox16, Cox6b1, Cox7c, Cplane1, Cpne3, Cpsf2, Cpt2, Crbn, Creb3, Creg1, Crim1, Crk, Crls1, Crtc1, Crtc2, Cry2, Cs, Csgalnact2, Csrp2,
Cst3, Cstf2, Ctdspl2, Ctnna1, Ctns, Ctsd, Ctsl, Cttnbp2nl, Ctu1, Cwc25, Cxxc1, Cxxc5, Cyb5b, Cyb5d2, Cyb5r4, Cyc1, Cyp4f18, Cyren, Cyth2, D130017N08Rik, D16Ertd472e, D3Ertd751e, Dbr1, Dcaf1, Dcaf10,
Dcaf5, Dcp1b, Dcp2, Dcps, Dctn3, Dctn5, Ddrgk1, Ddt, Ddx23, Ddx27, Ddx28, Ddx3y, Ddx46, Ddx51, Ddx52, Ddx54, Ddx56, Dedd2, Dek, Dennd11, Dennd4c, Denr, Depdc5, Dera, Derl1,
Derl2, Det1, Dffb, Dgke, Dgkq, Dgkz, Dglucy, Dhx15, Dhx30, Dhx36, Diaph1, Dido1, Dimt1, Dipk1a, Dipk2a, Dis3, Dmac1, Dmac2l, Dnaja4, Dnajc1, Dnajc13, Dnajc2, Dnajc25, Dnlz, Dnttip1,
Dnttip2, Dock10, Dock8, Dok2, Dot1l, Dpcd, Dph7, Dpp8, Drg2, Dstyk, Dtnbp1, Dtx1, Dus1l, Dusp19, Dusp23, Dusp3, Dusp7, Dvl2, Dym, Dynlrb1, Dzip3, Ebag9, Ecd, Ech1, Edc3,
Edc4, Edem3, Eef1akmt2, Eef1d, Eef1e1, Eef2kmt, Eefsec, Eeig2, Eftud2, Egr1, Ehmt2, Eif1a, Eif2ak1, Eif2b2, Eif2b3, Eif2d, Eif2s1, Eif2s3x, Eif2s3y, Eif3b, Eif3c, Eif3e, Eif3f, Eif3g, Eif3h,
Eif3i, Eif3l, Eif4a3, Eif4ebp1, Elac1, Ell2, Ell3, Elmod2, Elp4, Emc2, Emc3, Emc4, Emc6, Emc7, Emd, Engase, Enpp4, Ensa, Entpd5, Entpd6, Epb41, Epb41l4aos, Epc2, Epg5, Epha2,
Eprs1, Eps15l1, Eral1, Erap1, Ercc6l, Erg28, Ergic2, Erh, Eri1, Ero1a, Erp44, Esd, Esrra, Ess2, Etaa1, Erf, Etfdh, Etv5, Evi2a, Evi2b, Exoc2, Exoc6b, Exosc10, Exosc2, Exosc3,
Exosc6, Exosc7, Extl3, Faap100, Faap24, Fabp5, Fadd, Fahd1, Fam117a, Fam120c, Fam174a, Fam220a, Fam222b, Fam3c, Fam50a, Fam89b, Fam91a1, Fan1, Fancd2, Fance, Fancf, Farsa, Fastkd3, Fastkd5, Fbf1,
Fbrsl1, Fbxl17, Fbxl20, Fbxl6, Fbxo21, Fbxo28, Fbxo38, Fbxo42, Fbxo46, Fbxo7, Fcf1, Fdx1, Fdx2, Fez2, Fgd3, Fgfr1, Fgl2, Fhl3, Fhl4, Fig4, Fignl1, Fkbp5, Fkbp7, Fli1, Flii,
Flywch1, Fmnl1, Fmnl3, Fndc3a, Fos, Foxk1, Foxp4, Fpgs, Fpgt, Fra10ac1, Frat2, Frg1, Frmd8, Frs2, Fryl, Fuca2, Fxr2, Fzr1, Gabarapl2, Galnt12, Galnt4, Galnt6, Ganab, Gatad1, Gatd3a,
Gbf1, Gbp4, Gca, Gcc1, Gemin7, Gfod1, Gga2, Ggcx, Gimap6, Ginm1, Gins3, Gipc1, Glo1, Glrx3, Gltp, Gm10033, Gm10190, Gm12191, Gm12669, Gm15987, Gm19710, Gm19897, Gm20324, Gm2848, Gm6644,
Gm7367, Gm9895, Gmip, Gmppb, Gmps, Gna11, Gnb1, Gnb2, Gnl2, Gnpda2, Gnpnat1, Gns, Golm1, Golph3, Gopc, Gorab, Gosr1, Gpalpp1, Gpatch4, Gphr, Gpi1, Gpn3, Gpr107, Gpr108, Gpr132,
Gpr137, Gpr137c, Gpr146, Gpr171, Gpr65, Gprasp1, Gpsm1, Grsf1, Gsdmd, Gstk1, Gstm4, Gtf2e2, Gtf2ird2, Gtf3c1, Gtf3c3, Gtpbp1, Gtpbp4, Gusb, Gvin-ps6, Gypc, H2-DMb1, H2-Eb2, H2-M3, H2-Oa, H2-Q9,
H2-T11-ps, H2-T24, H2ac18, H2bc12, H2bc14, H2bc22, H2bc27, H2bc7, H3c4, H3c8, H4c1, H4c11, Hacd2, Hacl1, Hadhb, Haus1, Haus5, Haus6, Hbegf, Hccs, Hcfc1r1, Hck, Hcls1, Hcst, Hdac1,
Hdac2, Hdac3, Hddc3, Hdgf, Hdgfl2, Hdhd2, Heatr3, Heatr5a, Heca, Hectd4, Helz, Hemk1, Hemk2, Herc6, Hexa, Hgh1, Hic2, Hif1an, Hirip3, Hmgb1, Hmgb3, Hmgcl, Hmgn1, Hmgxb4, Hnrnpd,
Hnrnph2, Homer3, Hpf1, Hpgd, Hpgds, Hps1, Hps4, Hs3st1, Hs3st3b1, Hs6st1, Hsbp1, Hscb, Hsd17b10, Hsd17b8, Hsdl1, Hsh2d, Hspa1b, Hspbap1, Hsph1, Htatsf1, Hus1, Hycc2, Hyls1, Icos, Idh2,
Idh3b, Idnk, Ids, Ier3ip1, Ier5l, Iffo1, Ifi209, Ifi27l2a, Ifi30, Ifi35, Ifrd2, Ift25, Ift46, Ift52, Il27ra, Il2rb, Il2rg, Il4i1, Il6ra, Il7r, Ilf2, Immp2l, Impdh2, Ing4, Inip,
Inpp5e, Ints11, Ints15, Ints5, Ints8, Ipo13, Iqcb1, Ireb2, Irf2bp1, Irf4, Irf7, Irgm1, Isg15, Isoc1, Isyna1, Itga1, Itgal, Itgb2, Itgb7, Itpk1, Itprip, Itsn1, Ivd, Iws1, Jaml,
Jmjd8, Kank2, Kansl1l, Kantr, Kat2a, Kat2b, Kat5, Kat8, Kbtbd7, Kcna3, Kcnj2, Kcnk5, Kcnq1ot1, Kctd11, Kctd13, Kctd21, Kctd3, Kctd5, Kctd7, Kdelr1, Kdm2a, Kdm3a, Kdm4b, Kdm5c, Khnyn, Khsrp,
Kidins220, Kif13b, Kif16b, Kif1b, Kifbp, Kiz, Klc1, Klf16, Klf4, Klhdc2, Klhl17, Klhl20, Klhl36, Klhl9, Kmo, Kmt2a, Kmt2c, Kras, Lactb2, Lage3, Lamc1, Lancl1, Lat, Ldlrap1, Lemd2,
Leng8, Leo1, Leprot, Lgals1, Limd1, Lin37, Lin52, Tgs1, Lin9, Lipa, Lipt2, Litaf, Lmna, Lonp1, Lpcat3, Lpxn, Lrch1, Lrig2, Lrp6, Lrrc47, Lrrc51, Lrrc8d, Lrrk2, Lsm14b, Ltv1, Ly6d,
Lynx1, Lypla2, Lyrm9, Lysmd3, M6pr, Mafk, Magoh, Malsu1, Manba, Manbal, Map1s, Map2k4, Map2k5, Map3k14, Map4k2, Map4k4, Mapk1ip1l, Mapk8, Mapk8ip3, MARC2, Marchf2, Marchf5, Marcks, Mark3, Marveld1,
Marveld2, Max, Mbd6, Mbip, Mbtps2, Mcfd2, Mcmbp, Mcoln1, Mcrs1, Mcts1, Mcu, Mea1, Meak7, Mecr, Med10, Med11, Med15, Med18, Med19, Med25, Med30, Mef2b, Meis1, Mertk, Mettl14,
Mettl21a, Mettl22, Mettl26, Mettl9, Mff, Mfhas1, Mfsd1, Mfsd12, Mib1, Micu2, Mideas, Mien1, Mier2, Mif, Mink1, Minpp1, Mir320, Mirt1, Miso1, Mitd1, Mkln1, Mknk1, Mkrn2, Mks1, Mlh3,
Mlx, Mlxip, Mmadhc, Moap1, Mob3a, Mospd1, Mphosph6, Mpv17, Mpv17l2, Mpzl1, Mri1, Mrpl10, Mrpl13, Mrpl16, Mrpl2, Mrpl21, Mrpl27, Mrpl28, Mrpl33, Mrpl34, Mrpl35, Mrpl42, Mrpl43, Mrpl46, Mrpl50,
Mrpl51, Mrpl54, Mrpl55, Mrpl58, Mrps12, Mrps14, Mrps17, Mrps18c, Mrps22, Mrps23, Mrps26, Mrps30, Mrps35, Mrtfa, Mms19, Ms4a1, Ms4a4b, Ms4a4c, Ms4a6b, Msh2, Msh6, Msmo1, Mtdh, Mtln, Mtmr10,
Mtmr3, Mtmr9, Mto1, Mtpap, Mtrex, Mtss1, Mturn, Mtx2, Mul1, Mx2, Mxd1, Myd88, Mydgf, Myo10, Myo1g, Mzt2, N4bp2l1, N4bp2l2, Nadsyn1, Naga, Naglu, Nagpa, Nap1l1, Napa, Napg,
Narf, Nars2, Natd1, Naxe, Nbeal2, Ncbp3, Ncdn, Ncf4, Nckap1l, Nckipsd, Ncoa1, Ncoa2, Ncoa5, Ncor2, Ncstn, Ndor1, Ndrg1, Ndufa3, Ndufa8, Ndufab1, Ndufaf8, Ndufb5, Ndufb8, Ndufs2, Ndufs4,
Ndufs7, Necap2, Nedd4l, Nedd8, Nek1, Nemp1, Nfatc1, Nfatc2, Nfatc2ip, Nfkbie, Ngfr, Nhlrc3, Nhp2, Nin, Ninj1, Nipsnap3b, Nkap, Nkiras2, Nlk, Nln, Nmd3, Nmt1, Nmt2, Nnt, Nod1,
Nop10, Nop16, Nop53, Nop58, Nopchap1, Notch1, Notch2, Npat, Nploc4, Nr1h2, Nr4a1, Nrarp, Nrbf2, Nsdhl, Nsun5, Nt5dc1, Ntaq1, Nuak2, Nubp2, Nubpl, Nudt14, Nudt18, Nudt4, Nudt6, Nup107,
Nup155, Nup214, Nup50, Nup88, Nup93, Nup98, Nutf2, Nutf2-ps1, Oas1b, Obi1, Odad4, Ofd1, Ogt, Oma1, Opn3, Orc4, Osbpl11, Osbpl7, Osgepl1, Osgin1, Otud3, Otud7b, Oxa1l, Oxld1, Oxsr1,
P2ry10, Pa2g4, Pacrgl, Paip2b, Pak4, Pam16, Pank4, Panx1, Papolg, Parail, Pard6b, Parn, Parp1, Parp14, Parp2, Parvg, Pced1b, Pcf11, Pcgf6, Pcyox1, Pdcd11, Pdcd2l, Pdcl3, Pde3b, Pdha1,
Pdhb, Pdk3, Pdrg1, Pdss1, Pdzd11, Pdzd8, Peak1, Pear1, Pelp1, Pepd, Per3, Pes1, Pex10, Pex13, Pex14, Pex19, Pex7, Pfdn6, Pfkfb3, Pfkp, Pgap6, Pggt1b, Pglyrp1, Pgm2, Phc3,
Phf14, Phf20l1, Phf5a, Phospho2, Pias4, Piezo1, Piga, Pigb, Pigbos1, Pigl, Pigo, Pigq, Pik3c2b, Pik3cd, Pik3r4, Pik3r5, Pink1, Pip4k2b, Pip5k1c, Pisd, Pitrm1, Pkd2l2, Pkdcc, Pkmyt1, Pkn2,
Plaat3, Plbd1, Plbd2, Plcb2, Plcb3, Plcg1, Plcg2, Plekha1, Plekhb2, Plekhm1, Plekhm2, Plgrkt, Plk3, Plk4, Plpp3, Pmaip1, Pmepa1, Pmpcb, Pnpla6, Pnpt1, Pofut4, Polb, Polh, Polr1f, Polr1has,
Polr2e, Polr2f, Polr2g, Polr2k, Polr2l, Pom121, Pop7, Pot1b, Pou2af1, Pou2f2, Ppa1, Ppdpf, Ppie, Ppif, Ppil1, Ppil3, Ppm1h, Ppp1r12c, Ppp1r7, Ppp2ca, Ppp2cb, Ppp3cb, Ppp4r1, Ppp4r2, Ppp6c,
Ppp6r3, Ppt1, Pptc7, Ppwd1, Prcc, Prdm11, Prdm2, Prdx1, Prdx6, Prelid1, Prelid3b, Prkca, Prkcb, Prkrip1, Prkx, Prmt2ip, Prmt3, Prmt9, Prorp, Prps2, Prpsap1, Prpsap2, Prr5, Prrc1, Prrc2b,
Prxl2a, Psip1, Pskh1, Psma1, Psma4, Psmb1, Psmb2, Psmb3, Psmb4, Psmb5, Psmb6, Psmb7, Psmc5, Psmc6, Psmd11, Psmd12, Psmd3, Psmd4, Psmd6, Psme1, Psmf1, Psmg2, Pspc1, Pstk, Pstpip1,
Ptcd2, Ptcd3, Tep1, Ptms, Ptpdc1, Ptprc, Ptprj, Pttg1, Pum1, Pus3, Pvr, Pygb, R3hcc1l, Rab11a, Rab11fip1, Rab11fip2, Rab18, Rab1b, Rab22a, Rab27a, Rab2a, Rab39a, Rab5b, Rab5if, Rabep1,
Rabepk, Rabggta, Rabl6, Rad1, Rad17, Rad23a, Rad51d, Rad54l2, Rad9b, Ralgapa1, Rap1a, Rara, Rasal3, Rasd1, Rasl11b, Rbbp5, Rbfa, Rbis, Rbm12b2, Rbm17, Rbm19, Rbm28, Rbm34, Rbm43, Rbm45,
Rbm4b, Rbmxl1, Rbsn, Rcan3, Rce1, Rcsd1, Recql, Recql5, Reep5, Rer1, Rest, Rev1, Rex1bd, Rexo2, Rexo4, Rfng, Rfwd3, Rfxap, Rgmb, Rictor, Rilpl2, Rlig1, Rmnd5b, Rnase6, Rnaseh2c,
Rnd1, Rnd3, Rnf121, Rnf122, Rnf141, Rnf187, Rnf2, Rnf216, Rnf25, Rnf7, Rnps1, Rpa3, Rpap1, Rpap3, Rpe, Rpf1, Rpf2, Rpl11, Rpl12, Rpl29, Rpl32, Rpl35, Rpl35a, Rpl36, Rpl39,
Rpl6, Rpl7, Rplp2, Rpp25l, Rps19bp1, Rps20, Rps26, Rpsa, Rrad, Rrbp1, Rrp15, Rrs1, Rsl1, Rsl1d1, Rspry1, Rtn4ip1, Rubcn, Rubcnl, Rufy2, Rundc1, Runx1, Rxylt1, S100a10, Saal1, Sacm1l,
Sae1, Safb2, Samd10, Sanbr, Saraf, Sart3, Sash1, Sat1, Sbk1, Scamp2, Scamp3, Scfd1, Scrib, Scyl1, Scyl3, Sdc4, Sdr39u1, Sec11a, Sec13, Sec16a, Sec22b, Sec24c, Sec61a2, Sel1l, Selenos,
Selenow, Selplg, Sem1, Sema4d, Senp5, Senp6, Senp8, Sepsecs, Septin1, Sergef, Setd6, Sf3a3, Sgsh, Sgta, Sh2b1, Sh3bgrl, Sh3bp1, Sh3bp5, Sh3pxd2a, Shfl, Shisa5, Shkbp1, Shq1, Sidt2, Sigmar1,
Sik1, Sin3b, Sirpa, Sirt4, Sirt7, Skic2, Skic8, Slamf1, Slc12a2, Slc12a4, Slc12a7, Slc12a9, Slc14a1, Slc16a10, Slc17a5, Dda1, Slc22a5, Slc23a2, Slc25a1, Slc25a36, Slc25a5, Slc27a4, Slc30a1, Slc33a2, Slc35a3,
Slc35b1, Slc35c1, Slc35d2, Slc35e1, Slc35f6, Slc35h1, Slc37a2, Slc39a6, Slc41a2, Slc46a3, Slc49a4, Slc4a1ap, Slc68a2, Slc71a2, Lat2, Slco3a1, Slfn8, Smad1, Smarca2, Smarcad1, Smarcb1, Smcr8, Smdt1, Smg8, Smim7,
Smim8, Sms, Smug1, Smyd3, Snai1, Snap23, Snap29, Snapc2, Snapin, Snd1, Sned1, Snhg10, Snhg15, Snhg20, Snhg26, Snrnp200, Snrnp27, Snrnp48, Snrnp70, Snrpb, Snrpd1, Snrpd2, Snrpe, Sntb2, Snx20,
Snx4, Acat2, Socs5, Sos2, Sox4, Sp100, Spart, Spata2, Spata2l, Spcs2, Spdyaos, Spg21, Spi1, Spin1, Spn, Spns2, Spopl, Spr, Spryd4, Spsb1, Sptlc2, Srebf1, Srf, Srfbp1, Srpk2,
Srrd, Srrm2, Srsf11, Ssbp4, Ssna1, Ssr2, Ssr3, St13, St3gal3, Stam, Stambpl1, Stap1, Stard3nl, Stard6, Stat2, Stau1, Stk26, Stmp1, Stom, Stoml2, Stx7, Stxbp2, Sucla2, Suco, Sugp2,
Sumf2, Sumo2, Sumo3, Supv3l1, Suv39h1, Suz12, Swi5, Syngr2, Synj1, Synj2bp, Synrg, Tab1, Taco1, Taf10, Taf15, Taf1d, Taf3, Taf8, Taldo1, Tamalin, Tango2, Tank, Tap2, Tarbp1, Tars1,
Tasp1, Tbc1d25, Tbc1d32, Tbc1d8b, Tbca, Tbccd1, Tbck, Tbl2, Tbl3, Tbp, Tbrg1, Tcerg1, Tcf12, Tcf3, Tcp1, Tcp11l2, Tefm, Tent5c, Terc, Terf1, Terf2, Tespa1, Tex10, Tex2, Tex261,
Tex264, Tfb1m, Tfdp2, Tfe3, Tgfbi, Thada, Thap3, Them6, Thnsl1, Thoc1, Thoc3, Thoc5, Thumpd1, Timm17b, Timm44, Timm9, Tle1, Tle3, Tle5, Tlr9, Tma7, Tmbim4, Tmed4, Tmed5, Tmed8,
Tmem120a, Tmem127, Tmem134, Tmem140, Tmem143, Tmem161a, Tmem164, Tmem177, Tmem18, Tmem184b, Tmem184c, Tmem203, Tmem245, Tmem258, Tmem260, Tmem35b, Tmem50b, Tmem63a, Tmem64, Tmem69, Tmem70, Tmem71, Tmem86a, Tmem87b, Tmie,
Tmx4, Tnfaip2, Tnfaip3, Tnfaip8l2, Tnfrsf23, Tnip2, Toe1, Tomm22, Tomm40l, Tomm5, Tor1a, Tor3a, Lcp1, Tpcn1, Tprg1l, Tprn, Traf4, Trafd1, Trap1, Trappc11, Trappc12, Trappc13, Trappc2l, Trappc6a, Trdmt1,
Triap1, Trib2, Trim24, Trim26, Trim30a, Trim35, Trim47, Trim56, Trit1, Trmt11, Trmt5, Trp53inp2, Trp53rkb, Trub1, Tsc1, Tsc2, Tsfm, Tsn, Tspan14, Tsr1, Ttc1, Ttc13, Ttc39b, Ttc4, Ttf1,
Tubgcp2, Tubgcp3, Tubgcp6, Tulp3, Tusc2, Tvp23b, Twf1, Txk, Txlng, Txn2, Txndc5, Txnrd2, Tyrobp, Tyw2, U2af1l4, Uba7, Ubac1, Ubap2l, Ubash3a, Ube2b, Ube2d1, Ube2e1, Ube2f, Ube2j2, Ube2l3,
Ube2n, Ube2q1, Ube2q2, Ube2s, Ube2v1, Ubiad1, Ubn2, Ubox5, Ubr2, Ubr5, Ubxn2b, Ubxn6, Ubxn7, Uchl5, Uck1, Uck2, Uckl1, Ufl1, Uggt1, Uhmk1, Umps, Unc119, Unc45a, Uprt, Uqcc2,
Uqcc5, Uqcrb, Uqcrh, Uqcrq, Uri1, Uso1, Usp10, Usp11, Usp15, Usp16, Usp21, Usp39, Usp5, Utp15, Utp25, Utp4, Utp6, Uvrag, Vac14, Vamp2, Vamp3, Vamp5, Vcl, Vhl, Vmp1,
Vps13a, Vps13b, Vps16, Vps28, Vps33a, Vps33b, Vps35, Vps36, Vps37b, Vps41, Vps4a, Vps51, Vps53, Vps72, Vrk3, Vta1, Wapl, Was, Washc1, Wbp1, Wbp1l, Wbp2, Wdr24, Wdr43, Wdr44,
Wdr45, Wdr48, Wdr5, Wdr55, Wdr7, Wdr70, Wdr74, Wdr75, Wdr81, Wdr90, Wdr91, Wrap53, Wrnip1, Xab2, Xpa, Xpo4, Xrcc2, Xrn1, Xylt1, Yeats4, Yipf1, Yipf5, Ypel2, Ythdf1, Zbed3,
Zbtb11, Zbtb17, Zbtb33, Zbtb43, Zbtb46, Zbtb48, Zc3h10, Zc3h11a, Zc3h15, Zc3h18, Zc3h8, Zcchc10, Zcchc4, Zdhhc12, Zdhhc20, Zdhhc21, Zfand3, Zfp113, Zfp12, Zfp120, Zfp157, Zfp169, Zfp182, Zfp235, Zfp251,
Zfp263, Zfp266, Zfp3, Zfp324, Zfp326, Zfp329, Zfp35, Zfp369, Zfp382, Zfp414, Zfp422, Zfp426, Zfp429, Zfp444, Zfp445, Zfp472, Zfp473, Zfp507, Zfp511, Zfp512b, Zfp518a, Zfp54, Zfp58, Zfp60, Zfp607a,
Zfp637, Zfp644, Zfp652os, Zfp664, Zfp677, Zfp68, Zfp688, Zfp691, Zfp7, Zfp707, Zfp746, Zfp747, Zfp747l1, Zfp748, Zfp764, Zfp770, Zfp810, Zfp82, Zfp830, Zfp839, Zfp85os, Zfp869, Zfp871, Zfp90, Zfp930,
Zfp933, Zfp935, Zfp954, Zfp958, Zfp994, Zfr, Zfyve1, Zkscan1, Zkscan14, Zkscan5, Zkscan6, Zkscan8, Zmat2, Zmym1, Zmym6, Zranb2, Zrsr2-ps1, Zscan12, Zscan26, Zswim7, Zswim8, Zwint
